epithelium
Danio rerio, Alliance of Genome Resources curated wild-type expression

Portion of tissue, that consists of one or more layers of epithelial cells connected to each other by cell junctions and which is underlain by a basal lamina.

Identifier: ZFA:0001486
Parent terms: is a portion of tissue
Child terms with annotated genes: epidermis (427); retinal pigmented epithelium (107); olfactory epithelium (209); oral epithelium (35); thymus primordium (8); periderm (398); lens epithelium (45); regeneration epithelium (2); olfactory rosette (43); primitive olfactory epithelium (28); unilaminar epithelium (187); dermomyotome (8); macula communis (76); corneal epithelium (35); corneal endothelium (20); gut epithelium (100); dental epithelium (15); lip epithelium (4); thymic epithelium (2); cloacal epithelium (2); otic epithelium (85); epithelial cell (207); goblet cell (2)
Aspect: zebrafish anatomy
Further genes annotated only to more specific terms: 1366

Genes expressed here (13):
- atp1b1a (ATPase Na+/K+ transporting subunit beta 1a): (Hatching:Long-pec, RNA in situ) PMID:27240166
- barx2 (BARX homeobox 2): (Larval:Protruding-mouth, RNA in situ) PMID:18590717; (Hatching:Long-pec, RNA in situ) PMID:18590717; 1 more
- bmp7b (bone morphogenetic protein 7b): (Hatching:Long-pec, RNA in situ) PMID:18602348
- brpf1 (bromodomain and PHD finger containing, 1): (Hatching:Long-pec, RNA in situ) PMID:18469222
- col17a1a (collagen, type XVII, alpha 1a): (Hatching:Long-pec, RNA in situ) PMID:26786512
- cxadr (CXADR cell adhesion molecule): (Larval:Day 4, immunohistochemistry) PMID:18062954
- cyt1 (type I cytokeratin, enveloping layer): (Gastrula:50%-epiboly, RNA in situ) PMID:20692251
- ednraa (endothelin receptor type Aa): (Pharyngula:Prim-15, RNA in situ) PMID:17166927
- fras1 (Fraser extracellular matrix complex subunit 1): (Hatching:Pec-fin, RNA in situ) PMID:27265864
- jam2b (junctional adhesion molecule 2b): (Segmentation:10-13 somites, RNA in situ) PMID:22815827; (Segmentation:20-25 somites, RNA in situ) PMID:22815827
- npnta (nephronectin a): (Hatching:Pec-fin, RNA in situ) PMID:27265864
- ptch1 (patched 1): (Hatching:Pec-fin, RNA in situ) PMID:21925490
- trpv1 (transient receptor potential cation channel, subfamily V, member 1): (Adult, RNA in situ) PMID:23943873; (Pharyngula:Prim-5, RNA in situ) PMID:23943873
